MP_HYPOKALEMIA
Mus musculus, MSigDB 2026.2.Mm, Mammalian Phenotype Ontology

excessively low concentrations of potassium in the circulating blood; may be chronic or due to gastrointestinal and kidney depletion due to infection

Exact source: MP:0004119

Members (12):
- Atp6v0a4 (ATPase, H+ transporting, lysosomal V0 subunit A4)
- Bsnd (barttin CLCNK type accessory beta subunit)
- Car2
- Clcnkb (chloride channel, voltage-sensitive Kb)
- Cyp11b1 (cytochrome P450, family 11, subfamily b, polypeptide 1)
- Cyp11b2 (cytochrome P450, family 11, subfamily b, polypeptide 2)
- Hnf4a (hepatic nuclear factor 4, alpha)
- Kcne1 (potassium voltage-gated channel, Isk-related subfamily, member 1)
- Scnn1b (sodium channel, nonvoltage-gated 1 beta)
- Slc12a3 (solute carrier family 12, member 3)
- Stk39 (serine/threonine kinase 39)
- Wnk4 (WNK lysine deficient protein kinase 4)
